Organism: Homo sapiens
Source: miEAA, miRPathDB GO Biological process mature

microRNAs (1):
hsa-miR-495-3p

microRNA set: skeletal myofibril assembly
